GO term: translational initiation
Species: Caenorhabditis elegans
Database: Gene Ontology annotations
Description: The process preceding formation of the peptide bond between the first two amino acids of a protein. This includes the formation of a complex of the ribosome, mRNA or circRNA, and an initiation complex that contains the first aminoacyl-tRNA.
Identifier: GO:0006413
Synonyms: translation initiation
Parent terms: is a metabolic process; part of translation
Child terms with annotated genes: cytoplasmic translational initiation (23); mitochondrial translational initiation (1)
Aspect: biological process
Evidence codes: IBA biological aspect of ancestor; IEA electronic annotation; ISS sequence or structural similarity; NAS non-traceable author statement

Genes annotated directly (4):
- eif-3.D (Eukaryotic translation initiation factor 3 subunit D): involved in, IBA; ISS PMID:9341143
- eif-3.K (Eukaryotic translation initiation factor 3 subunit K): involved in, IBA; ISS PMID:22590572
- ife-3 (Eukaryotic translation initiation factor 4E-3): involved in, NAS PMID:26294658; IEA; IBA
- mxt-1 (Eukaryotic translation initiation factor 4E-binding protein Mextli homolog): involved in, NAS PMID:26294658

Genes annotated directly: involved in, IEA; IBA (9):
ife-4, ife-5, eif-3.F, eif-3.C, ife-2, eif-2A, eif-3.B, eif-1.A, ife-1

Genes annotated directly: involved in, IBA (12):
eif-3.L eif-2Bbeta iffb-1 ZC443.3 eif-3.H ifg-1 eif-3.E eif-2alpha abce-1 eif-3.G C03H5.5 eif-2Balpha

Genes annotated directly: involved in, IEA (9):
- C37C3.2 (Eukaryotic translation initiation factor 5)
- eif-1 (SUI1 domain-containing protein)
- eif-2Bepsilon (Translation initiation factor eIF2B subunit epsilon)
- eif-2beta (Eukaryotic translation initiation factor 2 subunit 2)
- eif-2D (SUI1 domain-containing protein)
- eif-3.J (Eukaryotic translation initiation factor 3 30 kDa subunit)
- eif-6 (Eukaryotic translation initiation factor 6)
- Y47D3A.21 (Density-regulated protein homolog)
- ZK856.11 (putative RNA-binding protein EIF1AD)

Complexes and other annotated entities (1):
- Eukaryotic translation initiation factor 4E-Mxt complex: involved in, NAS PMID:26294658

Further genes annotated to more specific terms (10):
- inf-1 (Eukaryotic initiation factor 4A)
- C11D2.7 (PUA domain-containing protein)
- eif-2Bdelta (Translation initiation factor eIF2B subunit delta)
- eif-2gamma (protein-synthesizing GTPase)
- cif-1 (COP9/Signalosome and eIF3 complex-shared subunit 1)
- eif-3.I (Eukaryotic translation initiation factor 3 subunit I;Serine-threonine kinase receptor-associated protein)
- egl-45 (Eukaryotic translation initiation factor 3 subunit A)
- F46B6.6 (Tr-type G domain-containing protein)
- F57B9.3 (RNA helicase)
- eif-2Bgamma (Translation initiation factor eIF2B subunit gamma)
